Organism: Homo sapiens
Source: miEAA, miRWalk GO mature

microRNAs (61):
hsa-miR-375-3p, hsa-miR-29a-3p, hsa-miR-10a-5p, hsa-miR-16-5p, hsa-miR-15a-5p, hsa-miR-148a-3p, hsa-miR-30e-5p, hsa-miR-181b-5p, hsa-miR-429, hsa-miR-34b-5p, hsa-miR-195-5p, hsa-miR-204-5p, hsa-miR-15b-5p, hsa-miR-25-3p, hsa-miR-296-5p, hsa-miR-96-5p, hsa-miR-138-5p, hsa-miR-125b-5p, hsa-miR-192-5p, hsa-miR-29b-3p, hsa-let-7c-5p, hsa-miR-128-3p, hsa-let-7a-5p, hsa-miR-34c-5p, hsa-miR-21-5p,
hsa-miR-20b-5p, hsa-miR-215-5p, hsa-miR-20a-5p, hsa-miR-449a, hsa-miR-181d-5p, hsa-miR-19b-3p, hsa-miR-451a, hsa-miR-143-3p, hsa-miR-200b-3p, hsa-miR-200c-3p, hsa-miR-181c-5p, hsa-miR-335-5p, hsa-miR-153-3p, hsa-miR-630, hsa-miR-365a-3p, hsa-miR-7-5p, hsa-miR-30a-5p, hsa-miR-196b-5p, hsa-miR-652-3p, hsa-let-7b-5p, hsa-miR-99a-5p, hsa-miR-181a-5p, hsa-miR-182-5p, hsa-miR-130a-3p, hsa-miR-29c-3p,
hsa-miR-148b-3p, hsa-miR-1-3p, hsa-miR-136-5p, hsa-miR-98-5p, hsa-miR-24-2-5p, hsa-miR-130b-3p, hsa-miR-34b-3p, hsa-miR-17-5p, hsa-miR-34a-5p, hsa-miR-27b-3p, hsa-miR-103a-3p

microRNA set: GO0031000 response to caffeine
